Gene list: BL1326 (FOXO3)
Species: Homo sapiens
Database: Harmonizome dataset NURSA Protein Complexes
Set type: protein complex
Association: protein-protein complex associations by identification of protein in complex recovered using IP-MS
Measurement: protein complex by immuno-precipitation followed by mass spectrometry

Genes (379):
SEPTIN7, POLD1, PARP1, TUBB4B, PRPF8, DSP, MED12, TLN1, AHNAK, MMS19, NUP205, PHGDH, SMARCA4, XPO1, COG5, GTF3C3, MED16, SP1, CCT6A, UBE2S, C4B, SEC16A, TSC1, SEPTIN9, GATAD2B,
SEPTIN2, RPLP0, CNN2, TPI1, U2SURP, CKAP5, SF3B1, GTF2IRD2B, CAND1, FLNB, PDXDC1, BRD8, LCOR, TUBB, DDB1, ACTG2, RIF1, FAT1, HSPA6, TUBB7P, ARHGAP1, HSPA1B, ARHGAP17, MED24, SMC4,
DIAPH1, TRIP13, CCT8, RPS6KA4, CNOT1, CCT2, MAD1L1, EFHC2, KCNAB2, PDE3A, PBRM1, NDRG1, EIF4A1, PCBP2, NUMA1, CHD4, MOB1A, NUP214, IPO4, RUVBL1, RRM2, TRIM21, TPM3, DCD, EEF1A1,
SHROOM3, EHD1, KPNA1, IGFBP3, ZC3HAV1L, TOP2A, CLASP1, COPA, PCMTD2, MTHFS, MED20, VIM, ACTC1, RAD50, TNPO1, TRIM28, ADAM17, PCBP3, OPLAH, SF3B3, MED27, POLR1C, FEN1, MATR3, CAPRIN1,
SMC2, NCAPH, BCLAF1, EFTUD2, CLTC, STK25, RIC8A, PSME3, TAF15, ANLN, KIF23, SLX4, GBF1, RAB3GAP2, ACTL6A, WNK1, RPS4X, CFAP410, GIGYF2, MAGED2, TTC4, LYZ, NUDC, IQGAP1, TARDBP,
MAP2K2, LARS1, RB1CC1, U2AF1, MIDEAS, MED29, ARFGAP2, STAT5B, HNRNPU, CTNND1, HSPA2, RIC8B, ARFGEF1, NUP153, HSP90B1, FOXO3, MED9, CCT3, PDE3B, DDX3Y, ENO1, TUBB6, KIF11, INTS1, FKBP15,
IPO9, RAVER1, EEF1A2, OXSR1, NPM1, PLEC, STIP1, CCAR1, HLTF, GCLM, ERCC6L, RPL8, HSD17B4, PRPF19, KCTD2, TUBA1C, SFPQ, KCNAB1, MAD2L1, MLH1, NCAPH2, ANAPC7, DIAPH3, TANC1, TRIM3,
SNRNP200, NUP155, H4C16, DDX17, TNPO3, ACTG1, TUBB2A, BTAF1, PDLIM5, TUBA3E, FUS, CRYZL1, PADI2, EIF4A2, NACC1, RFC4, SCRIB, FAM220BP, RFC2, MKI67, KARS1, MTA2, GLCCI1, DDX46, COPB1,
HSP90AA1, HPS3, RBM14, CCT4, RACGAP1, DYNC1H1, YWHAG, SPR, RBM10, SRRM2, MED30, SUGT1, GTF3C1, EP400, UBE2Z, LIMS2, PUF60, MYO10, GATAD2A, NEK1, YWHAB, HDAC1, TSC2, SCYL1, SPDL1,
MED25, HMBOX1, HSPA1L, ACD, HSPD1, HSPA8, HELLS, DCTN1, EIF4G1, RPS3, CLCF1, MED14, WRNIP1, SCAF4, HRNR, NCAPD3, YWHAZ, DNAJC1, VCL, ATXN10, PCBP1, RANGAP1, PTBP1, RFX5, MYH10,
TUBB3, STAT3, CCM2, CCAR2, COPS4, EIF3F, DMAP1, IPO7, RPS27A, MED15, MED1, IQGAP3, PFKP, MED23, RGPD8, SYMPK, PDCD10, FASN, TERF2, HCFC1, TUBA1B, RBBP4, MYH11, CAPG, SFN,
RARS1, MSH6, SNX8, XRCC6, MSH2, RUVBL2, RFC3, IPO5, GNAI2, TERF2IP, KPNB1, MPRIP, LMNA, GCN1, SMARCAD1, HSPA5, HSPB1, GTF2I, RPL13, NUCLEOLIN, ELAVL1, AIP, GLRX3, MRGBP, GAPVD1,
ITGB1, PDCD6IP, HUWE1, EIF4A3, CHD3, EPPK1, XPO4, HDLBP, VPS50, HSP90AB1, AHSA1, ARHGEF2, SMC1A, CSE1L, TGOLN2, TPR, SMC3, UBE2K, TCP1, HNRNPM, NIBAN2, KIF4A, ACTB, SRSF4, UBA1,
NFKB2, ARHGEF1, MED22, RPRD2, GTF3C5, RPA1, DHX9, MED17, PDS5A, SBNO1, CCT5, HNRNPK, IARS1, NELFB, NOLC1, TRRAP, CCT7, FLNA, NCAPD2, GAPDH, SNX1, DNM2, SETD1A, DIDO1, ANXA7,
CLASP2, MYH9, MED4, YWHAE, NONO, NUP93, WAPL, RPL11, ANXA2, KRIT1, RPL19, EPRS1, DDX39A, DNM1L, DNAJA1, SUMO2, CALD1, SF3A1, API5, DDX19A, MRE11, UBA52, TINF2, DDX5, TOP2B,
HSPA1A, EXOSC4, HNRNPLL, PPP1R21
